aging
Homo sapiens, Harmonizome dataset GO Biological Process Annotations 2015

A developmental process that is a deterioration and loss of function over time. Aging includes loss of functions such as resistance to disease, homeostasis, and fertility, as well as wear and tear. Aging includes cellular senescence, but is more inclusive. May precede death (GO:0016265) and may succeed developmental maturation (GO:0021700). (Gene Ontology, GO_0007568)

Link: http://amigo.geneontology.org/amigo/term/GO:0007568
Set type: biological process

Genes (204):
ADA, ADH5, ADM, ADRA1A, ADRB1, ADRB3, AGT, AKT1, ALDH3A1, ALDOC, ALOX12, AMFR, AMH, APEX1, APOD, APOE, AQP2, ASS1, ATM, ATP8A2, ATR, AURKB, BAK1, BCL2, BGLAP,
BMAL1, BRCA2, CACYBP, CALCA, CALR, CANX, CASP2, CASP9, CAT, CCL2, CCN2, CD86, CDK1, CDKN1A, CDKN1C, CDKN2A, CDKN2B, CHEK1, CHEK2, CISD2, CNP, CNR1, COL3A1, CRP, CRYAB,
CTC1, CTNNA1, CTSC, CTSV, CYP1A1, DCN, DDC, DNAJA3, ECRG4, EDN1, EDNRA, EDNRB, ENG, ENO3, EPO, ERCC1, ERCC2, FOS, FOXG1, GJB6, GNAO1, GPX1, GPX4, GRB2, GSN,
GSS, HELT, HMGA1, HMGA2, HMGCR, HRAS, HTR2A, HTT, HYAL2, ICAM1, ID2, IGFBP2, IL10, IL15, IL6, ILK, IRAK1, IREB2, ITGB2, JUN, JUND, KAT6A, KCNE2, KL, KRT14,
KRT16, KRT25, KRT33B, KRT83, KRTAP4-3, KRTAP4-5, KRTAP4-8, KRTAP4-9, LCK, LIMS1, LITAF, LOC100996750, LONP1, LOXL2, LRP1, MADCAM1, MAP2K1, MAPK14, MAPKAPK5, MBP, MIF, MME, MNT, MORC3, MPO,
NCF2, NDUFS6, NOX4, NPM1, NQO1, NR5A1, NSMCE2, NTRK1, NTRK2, NUP62, OGA, OGG1, OPA1, P2RY1, PAX2, PDCD4, PDE4D, PDX1, PLA2R1, PML, POLG, PRELP, PRKCD, PTEN, PTH1R,
RELA, RETN, ROMO1, RPN2, RPS6KB1, SCAP, SEC63, SERP1, SERPINA7, SERPINE1, SERPINF1, SERPING1, SIN3A, SIRT1, SIRT3, SLC18A2, SLC1A2, SLC32A1, SLC34A2, SLC6A3, SMC5, SMC6, SNCA, SOCS2, SOD1,
SPEF2, SREBF1, SRF, SRR, TACR3, TBX2, TBX3, TERF2, TERT, TGFB1, TGFB3, TGFBR2, TH, TIMP1, TIMP2, TNFRSF1B, TP53, TP63, TPRA1, TRPC6, TSPO, TYMS, UCP2, UCP3, ULK3,
VCAM1, WNT16, WRN, ZMIZ1
